TK2 IDG kinase ARCHS4 coexpression
Homo sapiens, Enrichr library ARCHS4 IDG Coexp

Set type: genes whose expression correlates most with the named gene across public RNA-seq samples
Resource: http://amp.pharm.mssm.edu/archs4

Genes (299):
ABCA8, ABLIM3, ABR, ACACB, ACO1, ACSL1, ADCY4, ADH1B, ADIPOQ, ADIRF, AGPAT2, ALDH2, ANGPTL2, ANXA11, ANXA6, AOC3, APCDD1L, APMAP, APOL2, AQP7, ARAP1, ARHGAP1, ARHGAP20, ARHGEF40, ARPC4,
ASAH1, ASPH, ATL3, ATP5MGP4, ATP6AP2, B3GNT8, BACE1, BOK, BST1, C14orf180, C1QTNF1, C1R, C1RL, C1S, C6orf89, CALCOCO1, CAMTA2, CAPG, CAPN2, CAV1, CAV2, CAVIN1, CAVIN3, CBX6, CCDC80,
CCM2, CCPG1, CD151, CD248, CD302, CD59, CD63, CD99, CD99L2, CDC42EP3, CDC50A, CEBPD, CERCAM, CH17-478G19.2, CHMP3, CHRDL1, CHST15, CIDEC, CLEC3B, CLU, COPZ2, CPE, CPNE8, CPQ, CRTAP,
CSRP1, CST1, CST2, CST3, CST4, CTBS, CTDSP1, CTIF, CTSF, CXCL12, CYB5R3, CYBRD1, CYP27A1, DAP, DCAF8, DDR2, DENND5A, DEPP1, DGAT2, DPYD, ECM2, EED, EHD2, ELOVL1, ENG,
EPAS1, FAM114A1, FAM124B, FAP, FBLN2, FBN1, FCGRT, FKBP9, FLOT1, FMO2, FMOD, FP325317.1, G0S2, GAA, GALK2, GAS6, GASK1B, GBA1, GBE1, GGT5, GNS, GOLIM4, GPD1, GPIHBP1, GRN,
H6PD, HEXA, HEXB, HGSNAT, HM13, HS1BP3, HTRA1, IFNGR2, IGFBP4, IGFBP7, IL13RA1, IL6ST, ILK, IRAG1, ISLR, ITM2B, ITPRIPL2, KANK2, KCNIP2, KCTD12, LAMA4, LAMB2, LAMP2, LEP, LGALS1,
LGALS3BP, LIPE, LMNA, LPL, LRP1, LRP10, LTBP2, MAN1B1, MAN2B2, MAST3, MBLAC2, MFSD1, MGAT1, MGLL, MMP2, MRAS, MRGPRF, MS4A6A, MVP, MXD4, MXRA8, MYADM, MYL9, MYO1C, NACC2,
NAGLU, NBL1, NBR1, NFIC, NHERF2, NRP1, NT5E, NUCB1, OGFRL1, OS9, OSR1, PARVA, PC, PCOLCE, PCOLCE2, PDGFD, PDGFRB, PDXK, PHC2, PINK1, PLAC9, PLEKHM1, PLEKHM2, PLEKHO2, PLIN1,
PLIN3, PLPP3, PNPLA2, PNPLA6, PODN, PPM1M, PPP1R9B, PRKACA, PRNP, PRSS23, PSAP, PTEN, PTPRM, PXDC1, PYGL, QDPR, RAB32, RAPGEF3, RCN3, RETREG2, RETSAT, RHOQ, RNASE4, RNH1, RP11-403P17.5,
RP11-568K15.1, RP11-737O24.3, RP11-903H12.5, RRAS, RTL8C, RXRB, S100A4, S100Z, SCARB2, SEC22B, SELENOM, SFXN3, SIL1, SIRPA, SIRPB2, SLC12A4, SLC2A10, SLC38A10, SLC39A13, SLC8B1, SLIT3, SMIM29, SMPD1, SNED1, SNX18,
SNX21, SOD3, SORBS3, SPRYD3, SRPX, STAT2, STIM1, SUMF1, SVOPL, TACC1, TBC1D2, TBC1D2B, TCIRG1, TEX264, TFE3, TGFBR2, TGOLN2, TIMP2, TLN1, TLR4, TMBIM1, TMEM119, TMEM127, TMT1A, TNFRSF1A,
TNFSF12, TNFSF13, TNS1, TNS2, TNS3, TOM1, TPCN1, TPP1, TRARG1, TRIM8, TSPAN4, TSPO, VAMP3, VASN, WFS1, XAGE1A, ZBTB34, ZBTB4, ZCCHC24, ZDHHC1, ZFP92, ZHX3, ZNF275, ZNF439
